Organism: Homo sapiens
Source: DisGeNET, all sources
Class: Disease or Syndrome

Score 0.1 to 0.3 (2):
- ARMC5 (armadillo repeat containing 5)
- GNAS (GNAS complex locus)

Score below 0.1, mostly text-mined (13):
POMC, GIP, APC, APRT, AVPR1A, CGA, CGB3, GIPR, HTC2, MC2R, MFAP1, CGB5, CGB8

Disease: Macronodular adrenal hyperplasia
UMLS: C0342495
